Organism: Xenopus tropicalis
Source: Xenbase phenotype annotations

Genes whose perturbation gives this phenotype (5):
- cfap45 (cilia and flagella associated protein 45): morpholino injection PMID:37172641; CRISPR PMID:37172641
- ift172 (intraflagellar transport 172): CRISPR PMID:34548398
- ift70a (intraflagellar transport 70a): CRISPR PMID:34548398
- ift80 (intraflagellar transport 80): CRISPR PMID:34548398
- traf7 (TNF receptor associated factor 7): CRISPR PMID:37043537; morpholino injection PMID:37043537

Phenotype: abnormally decreased number of cilium in the multiciliated cell
The presence of a reduced number of cilium in the multiciliated cell.
Identifier: XPO:0103644
Synonyms: Reduced number of cilium in the multiciliated cell
